Anaxyrus americanus: curated Gene Ontology annotations
Source: UniProt-GOA
Evidence codes: ISS sequence or structural similarity

ribosomal large subunit biogenesis (biological process, GO:0042273)
- gtf3a (Transcription factor IIIA): involved in, ISS
